Organism: Homo sapiens
Source: Orphanet rare diseases and associated genes

Associated genes (1):
- APOE (apolipoprotein E): major susceptibility factor, PMID:24405372 PMID:21463987

Disease: Dysbetalipoproteinemia
A rare combined hyperlipidemia (HLP type 3) characterized by high levels of cholesterol and triglycerides, transported by intermediate density lipoproteins (IDLs), and a high risk of progressive atherosclerosis and premature cardiovascular disease.
Identifier: ORPHA:412
Parent terms: is a Rare hyperlipidemia
